anterior/posterior pattern specification
Rattus norvegicus, Gene Ontology annotations

The regionalization process in which specific areas of cell differentiation are determined along the anterior-posterior axis. The anterior-posterior axis is defined by a line that runs from the head or mouth of an organism to the tail or opposite end of the organism.

Identifier: GO:0009952
Parent terms: is a regionalization
Child terms with annotated genes: somitogenesis (71); thorax and anterior abdomen determination (5); compartment pattern specification (4); anterior/posterior axis specification (62); spinal cord anterior/posterior patterning (1); forebrain anterior/posterior pattern specification (4); rostrocaudal neural tube patterning (14); neural plate anterior/posterior regionalization (4); embryonic heart tube anterior/posterior pattern specification (3)
Aspect: biological process
Evidence codes: IBA biological aspect of ancestor; IEA electronic annotation; ISO sequence orthology; ISS sequence or structural similarity

Genes annotated directly (8):
- Acvr2b (activin A receptor type 2B): acts upstream of or within, ISO | involved in, ISO
- Hhex (hematopoietically expressed homeobox): involved in, IEA; ISO
- Hoxa3 (homeobox A3): acts upstream of or within, ISO | involved in, IBA
- Hoxa9 (homeobox A9): acts upstream of or within, ISO | involved in, IBA
- Hoxb3 (homeo box B3): acts upstream of or within, ISO | involved in, IBA
- Lhx1 (LIM homeobox 1): acts upstream of or within, ISO | involved in, ISS
- Pcsk5 (proprotein convertase subtilisin/kexin type 5): involved in, ISO
- Smad2 (SMAD family member 2): acts upstream of or within, ISO | involved in, ISS

Genes annotated directly: acts upstream of or within, ISO (85):
Shh Bmpr1a Hoxc11 Pds5a Foxa2 Gli2 Hoxc4 Tulp3 Wnt5a Nr2f2 Nodal Yy1 Htt Smad4 Foxh1 Cfc1 Vangl2 Zic3 Aldh1a2 Kif3a Neurod1 Ctnnbip1 Hoxb2 Arc Cdon
Hoxa4 Rarg Alx4 Acvr2a Hoxc6 Hipk1 Cyp26a1 Pcgf2 Hnf1b Bmpr2 Bptf Kmt2a Lrp6 Hoxd11 Gdf11 Otx1 Sfrp1 Ifitm1 Cyp26c1 Msx1 Ring1 Ift88 Fuz Apc Tbxt
Cer1 Tshz1 Hipk2 Wnt3 Sfrp2 Emx2 Hoxb1 Mllt3 Barx1 Hoxa2 Pbx1 Hoxa1 Hoxb8 Crkl Lrp5 Cdx1 Hoxd3 Grsf1 Hoxd13 Tcf15 Tbx1 Alx1 Scmh1 Celsr1 Btg2
Sf3b1 Wnt3a Pax6 Otx2 Msx2 Smo Hoxc13 Gli3 Tgfbr1 Hoxa11

Genes annotated directly: involved in, IBA (11):
- Hey2 (hes-related family bHLH transcription factor with YRPW motif 2)
- Hes6 (hes family bHLH transcription factor 6)
- Hes5 (hes family bHLH transcription factor 5)
- Hes3 (hes family bHLH transcription factor 3)
- Helt (helt bHLH transcription factor)
- Bhlhe40 (basic helix-loop-helix family, member e40)
- Hes2 (hes family bHLH transcription factor 2)
- Hes1 (hes family bHLH transcription factor 1)
- Heyl (hes-related family bHLH transcription factor with YRPW motif-like)
- Hey1 (hes-related family bHLH transcription factor with YRPW motif 1)
- Bhlhe41 (basic helix-loop-helix family, member e41)

Genes annotated directly: acts upstream of or within, ISO | involved in, IBA; IEA (6):
Hoxa5 Hoxb7 Hoxb9 Hoxc5 Hoxd4 Hoxd9

Genes annotated directly: acts upstream of or within, ISO | involved in, IEA (10):
- Cdx2 (caudal type homeo box 2)
- Cdx4 (caudal type homeo box 4)
- Hoxa10 (homeobox A10)
- Hoxa7 (homeobox A7)
- Hoxb4 (homeo box B4)
- Hoxc10 (homeo box C10)
- Hoxc8 (homeobox C8)
- Hoxc9 (homeobox C9)
- Hoxd10 (homeo box D10)
- Hoxd8 (homeobox D8)

Further genes annotated to more specific terms (109):
Abi1, Atm, Atp6ap2, Aurka, Axin2, Bmi1, Bmp2, Bmp4, Celsr2, Cobl, Crb2, Cripto, Ctnnb1, Ddit3, Dkk1, Dll1, Dll3, En1, Ep300, Epb41l5, Ets2, Fezf1, Fezf2, Fgf8, Foxb1,
Foxc1, Foxc2, Foxf1, Frs2, Fzd5, Gata4, Gbx2, Gdf3, Gpc3, Hes7, Kat2a, Kdm2b, Kdm6a, Krit1, Ldb1, Lef1, Lefty1, Lefty2, Lfng, LOC100360522, Med12, Meox1, Meox2, Mesp1, Mesp2,
Mib1, Msgn1, Myf5, Myf6, Nckap1, Neurog1, Nkx3-1, Nle1, Nog, Notch1, Nrarp, Palb2, Pax1, Pcdh8, Pcsk6, Pgap1, Pld6, Plxna2, Pofut1, Poglut1, Ppp2r3a, Prickle1, Prkdc, Psen1, Psen2,
Rbpj, Ripply1, Ripply2, Rnf2, Ror2, Rplp1, Sema3c, Six2, Six3, Ski, Smad3, Sox17, Srf, Ssbp3, Taf10, Tasor, Tbx18, Tbx3, Tbx6, Tcap, Tcf7l1, Tdrd5, Tdrd6, Tdrd7, Tifab,
Tmed2, Tp53, Ttn, Wls, Wnt1, Wnt8a, Wt1, Xrcc2, Zeb2
